microRNA set: RNA polymerase III regulatory region DNA binding
Species: Mus musculus
Database: miEAA, miRPathDB GO Molecular function mature

microRNAs (1):
- mmu-miR-5107-5p
